maple syrup urine disease type IB
Mus musculus, Rat Genome Database disease ontology annotations

A maple syrup urine disease that is characterized by mental and physical retardation, feeding problems, and a maple syrup odor to the urine and that has material basis in homozygous or compound heterozygous mutation in the BCKDHB gene, which encodes a subunit of the branched-chain alpha-keto acid dehydrogenase complex (BCKDC), on chromosome 6q14.

Identifier: DOID:0061206
Synonyms: BCKDHB-related condition; BCKDHB-RELATED DISORDERS; MAPLE SYRUP URINE DISEASE, CLASSIC, TYPE IB; maple syrup urine disease, type 1B; MSUD1B
Parent terms: is a autosomal recessive disease; is a maple syrup urine disease
Evidence codes: IAGP association of genotype and phenotype; ISO sequence orthology

Genes annotated directly (1):
- Bckdhb (branched chain ketoacid dehydrogenase E1, beta polypeptide): IAGP from MouseDO; ISO from OMIM; ISO from ClinVar PMID:0228974
